propionyl-CoA catabolic process
Escherichia coli K-12, Gene Ontology annotations

The chemical reactions and pathways resulting in the breakdown of propionyl-CoA.

Identifier: GO:1902859
Synonyms: propionyl-CoA breakdown; propionyl-CoA catabolism; propionyl-CoA degradation
Parent terms: is a fatty-acyl-CoA catabolic process; is a propionyl-CoA metabolic process
Aspect: biological process
Evidence codes: IBA biological aspect of ancestor

Genes annotated directly (1):
- scpA (methylmalonyl-CoA mutase): involved in, IBA
